Organism: Aspergillus nidulans FGSC A4
Source: Gene Ontology annotations
Aspect: molecular function
Evidence codes: IBA biological aspect of ancestor; IEA electronic annotation

Genes annotated directly (1):
- ANIA_09094: enables, IBA; IEA

GO term: UDP-N-acetylglucosamine diphosphorylase activity
Catalysis of the reaction: N-acetyl-alpha-D-glucosamine 1-phosphate + UTP = diphosphate + UDP-N-acetyl-alpha-D-glucosamine.
Identifier: GO:0003977
Synonyms: UDP-N-acetylglucosamine pyrophosphorylase activity
Parent terms: is a uridylyltransferase activity
